benign familial infantile seizures 3
Homo sapiens, Alliance of Genome Resources disease annotations

A benign familial infantile epilepsy that is characterized by afebrile partial complex or generalized tonic-clonic seizures occurring between 3 and 12 months of age with a good response to medication and no neurologic sequelae and that has material basis in mutations in the SCN2A gene on chromosome 2q24.

Identifier: DOID:0081116
Synonyms: benign familial infantile convulsions 3; benign familial neonatal convulsions 3; benign familial neonatal-infantile seizures; benign neonatal epilepsy, 3; BFIC3; BFIS3
Parent terms: is a autosomal dominant disease; is a benign familial infantile epilepsy
Evidence codes: IAGP association of genotype and phenotype

Associated genes (1):
- SCN2A (sodium voltage-gated channel alpha subunit 2): implicated, IAGP PMID:16417554; IAGP
